KIR3DX1 (Homo sapiens): relations recorded in curated interaction databases

KIR3DX1 interacts with CUL1 (IntAct/BioGRID) [PMID 21145461]; IKBKG (BioGRID) [PMID 20098747]; SAXO1 (BioGRID) [PMID 25416956].